# PD180184

Organism: Homo sapiens
Source: Probes & Drugs

Targets (4):
- ADORA1 (adenosine A1 receptor): cellular pActivity 9.06
- ADORA2A (adenosine A2a receptor): cellular pActivity 6.61
- ADORA2B (adenosine A2b receptor): biochemical pActivity 6.52
- ADORA3 (adenosine A3 receptor): cellular pActivity 6.77
